Gene group: R-snares (R-SNARE)
Species: Drosophila melanogaster
Database: FlyBase gene groups
Identifier: FBgg0000042
Parent terms: subgroup of Snares (SNARE)

Members (5):
- nSyb (neuronal Synaptobrevin)
- Sec22 (Secretory 22)
- Syb (Synaptobrevin)
- Vamp7 (Vesicle-associated membrane protein 7)
- Ykt6 (YKT6 v-SNARE)
